Pathway: Ketone body metabolism
Species: Rattus norvegicus
Database: Reactome, Enrichment Map gene sets
Identifier: R-RNO-74182.1
Note: members projected from human orthologs

Genes (10):
Aacs, Acat1, Acss3, Bdh1, Bdh2, Hmgcl, Hmgcll1, Hmgcs2, Oxct1, Oxct2a
